GO term: fusion of sperm to egg plasma membrane involved in single fertilization
Species: Homo sapiens
Database: Gene Ontology annotations
Description: The binding and fusion of a sperm, with the plasma membrane of the oocyte as part of the process of single fertilization. In sperm with flagella, binding occurs at the posterior (post-acrosomal) region of the sperm head.
Identifier: GO:0007342
Parent terms: is a cellular process involved in reproduction in multicellular organism; part of single fertilization
Aspect: biological process
Evidence codes: IBA biological aspect of ancestor; IDA direct assay; IEA electronic annotation; IMP mutant phenotype; ISS sequence or structural similarity; NAS non-traceable author statement; TAS traceable author statement

Genes annotated directly (21):
- ADAM2 (ADAM metallopeptidase domain 2): involved in, TAS PMID:9041139
- CD9 (CD9 molecule): involved in, IDA PMID:14575715; IEA
- CRISP1 (cysteine rich secretory protein 1): involved in, TAS PMID:8838800
- DCST2 (DC-STAMP domain containing 2): involved in, ISS
- EQTN (equatorin): involved in, IEA; IBA
- FIMP1 (fertilization-influencing membrane protein 1): involved in, IEA; ISS; IBA
- FREY1 (Frey regulator of sperm-oocyte fusion 1): involved in, ISS; IBA; IEA
- GLIPR1L1 (GLIPR1 like 1): involved in, ISS
- IZUMO1 (izumo sperm-oocyte fusion 1): involved in, IDA PMID:15759005; NAS PMID:24739963; IEA; IBA
- IZUMO1R (IZUMO1 receptor, JUNO): involved in, NAS PMID:24739963; IDA PMID:30517645; ISS; IBA; 1 more
- LYZL4 (lysozyme like 4): involved in, IBA
- LYZL6 (lysozyme like 6): involved in, IMP PMID:24013621; IBA
- ROPN1B (rhophilin associated tail protein 1B): involved in, NAS PMID:11278869
- SERPINA5 (serpin family A member 5): involved in, NAS PMID:9510955
- SOFU1 (sperm-oocyte fusion factor 1): involved in, IEA; ISS; IBA
- SPACA3 (sperm acrosome associated 3): involved in, IMP PMID:15982649; IBA; IEA
- SPACA5 (sperm acrosome associated 5): involved in, IBA
- SPACA6 (sperm acrosome associated 6): involved in, IEA; ISS; IBA
- SPAM1 (sperm adhesion molecule 1): involved in, IEA
- SPESP1 (sperm equatorial segment protein 1): involved in, IEA; IBA
- TMEM95 (transmembrane protein 95): involved in, IMP PMID:36161911; IEA; ISS; IBA

Genes annotated directly: involved in, ISS; IEA (4):
- DCST1 (DC-STAMP domain containing 1)
- SPATA46 (spermatogenesis associated 46)
- SPPL2C (signal peptide peptidase like 2C)
- WDR54 (WD repeat domain 54)

Complexes and other annotated entities (1):
- IZUMO1 (izumo sperm-oocyte fusion 1): involved in, IDA PMID:15759005; NAS PMID:24739963; IEA; IBA
